microRNA set: GO0003697 single stranded dna binding
Species: Rattus norvegicus
Database: miEAA, miRWalk GO mature

microRNAs (1):
rno-miR-450a-5p
